uremia
Drosophila melanogaster, Alliance of Genome Resources disease annotations

A clinical syndrome associated with the retention of renal waste products or uremic toxins in the blood. It is usually the result of RENAL INSUFFICIENCY. Most uremic toxins are end products of protein or nitrogen CATABOLISM, such as UREA or CREATININE. Severe uremia can lead to multiple organ dysfunctions with a constellation of symptoms.

Identifier: DOID:4676
Synonyms: uremia of renal origin; uremias
Parent terms: is a kidney failure
Child terms with annotated genes: hemolytic-uremic syndrome (6)
Evidence codes: IEA electronic annotation

Associated genes (18):
- CG9485 (uncharacterized protein): implicated via orthology, IEA based on Agl (Rno)
- Nos (Nitric oxide synthase): marker via orthology, IEA based on Nos2 (Rno)
- phu (phurba tashi): marker via orthology, IEA based on Alpl (Rno)
- ple (pale): marker via orthology, IEA based on Th (Rno)
- Alp5 (Alkaline phosphatase 5): marker via orthology, IEA based on Alpl (Rno)
- Alp7 (Alkaline phosphatase 7): marker via orthology, IEA based on Alpl (Rno)
- sqd (squid): implicated via orthology, IEA based on Hnrnpd (Rno)
- Alp4 (Alkaline phosphatase 4): marker via orthology, IEA based on Alpl (Rno)
- Fak (Focal adhesion kinase): marker via orthology, IEA based on Ptk2 (Rno)
- Alp10 (Alkaline phosphatase 10): marker via orthology, IEA based on Alpl (Rno)
- Alp8 (Alkaline phosphatase 8): marker via orthology, IEA based on Alpl (Rno)
- myo (myoglianin): marker via orthology, IEA based on Mstn (Rno)
- Alp2 (Alkaline phosphatase 2): marker via orthology, IEA based on Alpl (Rno)
- Alp9 (Alkaline phosphatase 9): marker via orthology, IEA based on Alpl (Rno)
- Alp12 (Alkaline phosphatase 12): marker via orthology, IEA based on Alpl (Rno)
- Alp1 (Alkaline phosphatase 1): marker via orthology, IEA based on Alpl (Rno)
- Alp11 (Alkaline phosphatase 11): marker via orthology, IEA based on Alpl (Rno)
- Alp6 (Alkaline phosphatase 6): marker via orthology, IEA based on Alpl (Rno)

Further genes annotated to more specific terms (6):
CG34355 CG9095 Hasp knk Snmp1 Snmp2
